Organism: Homo sapiens
Source: ChEA3 tissue library, hematopoietic
Content: genes co-expressed with the factor in samples of this tissue

Co-expressed genes (300):
TP63, NARS1P2, FAM47B, PALM2AKAP2, NTF6A, RP6-43L17.2, RP4-560B9.5, MTND4LP21, VWA3A, RP11-75N20.2, RPP40P1, KRTAP4-3, YME1L1P1, OR5D16, WBP1LP4, KRT8P1, KRTAP10-7, KRTAP9-8, SAPCD2P2, RP11-210H10__A.1, OR10J5, DACT2, CHST3, MTND3P24, RP11-440I14.4,
DEFB106A, CTD-2345H1.1, RP11-427E4.1, GPHB5, NTF4, IMMP1LP3, ESRRB, CGB5, GPR17, TMPRSS11E, KRT8P2, CTD-2186M15.1, FMNL2, TMEM88, OR5AP2, MMP3, NUMBL, CSF3, CYCSP26, SNRPCP19, TAAR4P, AC016577.1, TRHR, RP1-21O18.3, TWIST2,
NANOGNBP1, OR8B6P, PLA2G12B, HNF4G, SFTPA1, APCDD1L, C1QL1, RND3, RP11-511B23.4, RP11-93H12.3, PHB1P15, SNAI2, EGFR, SH2D5, RP11-111H13.1, PPP4R4, CBX3, SLIT2, FCGR2A, FGF2, MRPS11P1, PERP, VN1R46P, CTD-2557P19.4, RPS6P23,
OPRPN, FST, TMEM61, ADAM20P2, KRT31, RGMB, IL6, RP11-159H10.1, RP11-397D21.1, DEFB134, RP11-326K13.2, STUM, RAET1L, OR7A15P, TLR7, OR14J1, OR5T2, RP11-15D14.1, RP11-500G9.1, CEACAM20, AC073143.1, SPATA31E2P, RP11-134C1.1, NLRP3P1, RP11-196G18.1,
GRXCR1, TNRC18P3, CTD-2367A17.1, EI24P1, MTND2P20, MOCS1P1, VTI1BP2, RP11-529A4.16, USP9YP15, AC099535.4, RP11-110F24.1, CTD-2230M5.3, IFNA16, DDX43, RPL30P1, GUSBP10, IL1A, DEFB135, TNRC18P2, RP11-93O14.1, OR6C76, RYR3, CEMIP2, RPS7P7, PERM1,
ATP8B5P, CEACAM22P, TCP11, RPS5P2, RP11-98L5.5, RNPEP, RMDN1, IFNWP18, RP11-550A18.1, TRBV12-5, TFPI2, TRIM60P15, VEZF1P1, NT5C1A, FAM231A, USP9YP36, ROBO1, RP11-160C18.5, CLDN1, RPS17P15, PTHLH, IRX2-DT, RP5-916O11.3, CLDN11, CYP11B1,
SAA1, ST7, TMEM54, KRT7, FOXF2, PKP1, RP11-195F19.29, GJB3, TLN2, SBSN, CACNG6, CDH7, LAMB3, KRT14, FGFBP1, S100A14, VGLL2, MTRF1LP1, SERPINB5, MMP1, KRT5, ERRFI1, KRT6A, SPATA9, KRT6B,
KRT17, NUTM2F, LAMC2, CCN1, AC018696.4, CH17-333M13.2, SFN, CYB5R2, RP11-285M22.2, ARF4P4, KRT19, RP13-210D15.4, PRKY, RP11-295P9.13, TNS4, RPL29P25, LCE3D, DSP, ALDH1A3, RP11-571M6.15, ITGB4, SLC8A2, RP4-701O16.5, RP11-366N18.5, H2AC2P,
ZFAND6P1, OR9I1, RP11-243J16.8, COL17A1, RP11-368E13.1, RP11-235P11.1, AC007326.9, S100A2, OR5AN2P, DEFB108D, CKMT1A, TMT1AP1, RP11-284H12.1, SDC4, RP11-256G5.1, OR10R1P, TARDBPP2, MET, SEPTIN10, LAMA3, RP11-114M1.3, TRIM29, SLC35C1, POP1, SCNN1G,
AC008522.1, BEGAIN, FAM166AP2, LCN15, ADGRF4, STC1, GLI3, AC006153.3, TPBG, SERPINB3, CCNT2P1, NUP58P1, KB-1042C11.1, CKMT1B, C1orf116, SAA2-SAA4, PABPC1P6, CRYAB, TRNP1, ITGB6, FABP7P1, SIAE, FLG, MYL9, BRIX1P1,
FHOD3, PDLIM4, SPATA31F3, MYO1B, RHOD, EPAS1, NNMT, ANKRD2, KRT8P10, BNC1, PMM2P1, PCSK7, MYOG, MTCL2, RP11-290L7.3, RP11-272P10.3, SPMIP6, RP11-244K5.6, AHNAK2, PPIC, IGKV2-19, TFAP2A, RP5-1000K24.2, EPHA2, CTA-326K9.1,
TREH, RPSAP64, OSMR, RP11-59D5__B.3, ADAM21P1, CBLC, CTD-2146O16.1, RP13-52K8.1, CAV1, C5orf46, IGFBP7, ANTXR1, FGF14, ZNF541, SERPINA3, S100A7, SNX7, RSPO4, SPRR1B, HPCA, CLCN5, CH507-42P11.2, KCNMA1, ITPR3, CASKIN1

Transcription factor: FOXE1 (forkhead box E1)
